puf-6
Caenorhabditis elegans, WormEnrichr library GO Biological Process 2018

Set type: genes annotated to a Gene Ontology biological process

Genes (9):
ntl-9 ntl-3 phf-10 gld-1 dpff-1 ntl-2.1 puf-9 csn-2 let-711
